# Smith-Magenis syndrome

Organism: Homo sapiens
Source: DisGeNET, all sources
Class: Disease or Syndrome

Score 0.3 or more (4):
- RAI1 (retinoic acid induced 1)
- FLII (FLII actin remodeling protein)
- DEAF1 (DEAF1 transcription factor)
- IQSEC2 (IQ motif and Sec7 domain ArfGEF 2)

Score 0.1 to 0.3 (1):
SMS

Score below 0.1, mostly text-mined (42):
PMP22, RARA, TCF20, TP53, RNF112, CLOCK, IFIH1, ERBB2, GAD2, GH1, HTC2, LLGL1, SREBF1, TNFRSF13B, REM1, MYO15A, RASD1, PACC1, STS, FMR1, GDF1, GRIN2B, INS, MFAP4, MMP13,
PLAAT4, RNH1, S100A10, COPS3, ENDOU, HDAC4, PPP1R13L, RIGI, PRPF31, WWOX, SHC3, MBD5, NT5M, EXOSC6, NUDT10, FLCN, PTLS

UMLS: C0795864
